myocardial infarction
Caenorhabditis elegans, Alliance of Genome Resources disease annotations

A coronary artery disease characterized by myocardial cell death (myocardial necrosis) due to prolonged ischaemia.

Identifier: DOID:5844
Synonyms: Cardiovascular Stroke; cardiovascular strokes; heart attack; Heart Attacks; LRP8-RELATED CONDITION; Myocardial Infarct
Parent terms: is a coronary artery disease; is a Myocardial Ischemia
Child terms with annotated genes: acute myocardial infarction (28)
Evidence codes: IEA electronic annotation

Associated genes (298):
- emb-9: implicated via orthology, IEA based on COL4A1 (Hsa)
- B0272.3: marker via orthology, IEA based on Hadh (Rno)
- zmp-2: implicated via orthology, IEA based on Mmp9 (Rno)
- gcy-28: implicated via orthology, IEA based on NPR1 (Hsa)
- cyp-34A2: implicated via orthology, IEA based on CYP2R1 (Hsa); IEA based on CYP2J2 (Hsa)
- asp-15: marker via orthology, IEA based on REN (Hsa)
- nep-10 (NEPrilysin metallopeptidase family): marker via orthology, IEA based on ECE1 (Hsa)
- alh-2 (Aldehyde dehydrogenase domain-containing protein): implicated via orthology, IEA based on ALDH2 (Hsa)
- mig-5: marker via orthology, IEA based on Dvl1 (Rno)
- pgp-1: implicated via orthology, IEA based on ABCB1 (Hsa)
- C54G4.4: implicated via orthology, IEA based on Apoh (Rno)
- cyp-35B2: implicated via orthology, IEA based on CYP2R1 (Hsa); IEA based on CYP2J2 (Hsa)
- dab-1: implicated via orthology, IEA based on Dab2 (Rno)
- sfrp-1: marker via orthology, IEA based on Sfrp2 (Rno)
- trxr-1: marker via orthology, IEA based on Txnrd1 (Rno)
- asp-12 (Peptidase A1 domain-containing protein): marker via orthology, IEA based on REN (Hsa)
- pat-3: implicated via orthology, IEA based on ITGB3 (Hsa), Itgb1 (Rno); IEA based on ITGB3 (Hsa) | marker via orthology, IEA based on Itgb3 (Rno)
- Y105C5A.24: marker via orthology, IEA based on Map3k7 (Rno)
- dkf-2: marker via orthology, IEA based on Prkd1 (Rno)
- cyp-35B1: implicated via orthology, IEA based on CYP2J2 (Hsa); IEA based on CYP2R1 (Hsa)
- nex-2: marker via orthology, IEA based on ANXA5 (Hsa), Anxa5 (Rno) | implicated via orthology, IEA based on ANXA5 (Hsa)
- cyp-33C4: implicated via orthology, IEA based on CYP2R1 (Hsa); IEA based on CYP2J2 (Hsa)
- cyp-35C1: implicated via orthology, IEA based on CYP2R1 (Hsa); IEA based on CYP2J2 (Hsa)
- gldi-2: implicated via orthology, IEA based on LRP8 (Hsa)
- myo-2: marker via orthology, IEA based on Myh6 (Rno), Myh7 (Rno)
- daf-2: marker via orthology, IEA based on Igf1r (Rno)
- alh-1 (Aldehyde dehydrogenase domain-containing protein;aldehyde dehydrogenase (NAD(+))): implicated via orthology, IEA based on ALDH2 (Hsa)
- srp-6: implicated via orthology, IEA based on AGT (Hsa); IEA based on AGT (Hsa), Agt (Rno)
- atg-7 (Ubiquitin-like modifier-activating enzyme ATG7): marker via orthology, IEA based on Atg7 (Rno)
- ctl-1 (Catalase-2): marker via orthology, IEA based on Cat (Rno)
- W07B8.4: marker via orthology, IEA based on Ctsb (Rno)
- lmp-1: marker via orthology, IEA based on Lamp2 (Rno)
- srp-2: implicated via orthology, IEA based on AGT (Hsa), SERPINE1 (Hsa); IEA based on AGT (Hsa), Agt (Rno), Serpine1 (Rno)
- T15B7.1: implicated via orthology, IEA based on FGB (Hsa) | marker via orthology, IEA based on Fgg (Rno)
- cyp-33D1: implicated via orthology, IEA based on CYP2R1 (Hsa); IEA based on CYP2J2 (Hsa)
- nhr-208: implicated via orthology, IEA based on NR1H3 (Hsa)
- nep-11: marker via orthology, IEA based on ECE1 (Hsa)
- Y55F3BR.2: implicated via orthology, IEA based on TFPI (Hsa) | marker via orthology, IEA based on TFPI (Hsa), Tfpi (Rno)
- F40A3.3: marker via orthology, IEA based on Pebp1 (Rno)
- plag-15: implicated via orthology, IEA based on Lcat (Rno)
- cyp-34A7: implicated via orthology, IEA based on CYP2R1 (Hsa); IEA based on CYP2J2 (Hsa)
- lmp-2: marker via orthology, IEA based on Lamp2 (Rno)
- ncam-1: marker via orthology, IEA based on Ncam1 (Rno)
- cey-3: marker via orthology, IEA based on Ybx1 (Rno)
- sod-2 (Superoxide dismutase): marker via orthology, IEA based on SOD2 (Hsa), Sod2 (Rno) | implicated via orthology, IEA based on Sod2 (Rno)
- poml-2: implicated via orthology, IEA based on PON1 (Hsa)
- pgp-8 (P-GlycoProtein related): implicated via orthology, IEA based on ABCB1 (Hsa)
- zmp-5: marker via orthology, IEA based on Mmp1 (Rno), Mmp14 (Rno), Mmp2 (Rno) | implicated via orthology, IEA based on MMP1 (Hsa); IEA based on MMP1 (Hsa), MMP14 (Hsa), MMP3 (Hsa), Mmp1 (Rno), Mmp13 (Rno)
- bir-1: marker via orthology, IEA based on Birc5 (Rno)
- akt-1: marker via orthology, IEA based on AKT1 (Hsa) | implicated via orthology, IEA based on Akt1 (Rno)
- mef-2: implicated via orthology, IEA based on MEF2A (Hsa), Mef2c (Rno)
- mml-1: implicated via orthology, IEA based on MLXIPL (Hsa)
- egl-9 (Hypoxia-inducible factor prolyl hydroxylase): marker via orthology, IEA based on Egln1 (Rno), Egln3 (Rno)
- dach-1 (CYtochrome P450 family): implicated via orthology, IEA based on CYP2R1 (Hsa); IEA based on CYP2J2 (Hsa)
- cpr-1: marker via orthology, IEA based on Ctsb (Rno)
- lim-7: implicated via orthology, IEA based on ISL1 (Hsa)
- tbx-2: marker via orthology, IEA based on Tbx3 (Rno)
- cyp-33C12 (CYtochrome P450 family): implicated via orthology, IEA based on CYP2R1 (Hsa); IEA based on CYP2J2 (Hsa)
- sir-2.1: marker via orthology, IEA based on Sirt1 (Rno)
- vdac-1: implicated via orthology, IEA based on Vdac2 (Rno)
- chil-23: marker via orthology, IEA based on CHI3L1 (Hsa)
- ocr-1: implicated via orthology, IEA based on Trpv1 (Rno)
- gspd-1 (Glucose-6-phosphate 1-dehydrogenase): marker via orthology, IEA based on G6pd (Rno)
- twk-22: marker via orthology, IEA based on Kcnk2 (Rno)
- daf-4: marker via orthology, IEA based on Tgfbr2 (Rno)
- cyp-33C8: implicated via orthology, IEA based on CYP2R1 (Hsa); IEA based on CYP2J2 (Hsa)
- cya-1 (G2/mitotic-specific cyclin-A1): marker via orthology, IEA based on Ccna2 (Rno)
- gap-2: implicated via orthology, IEA based on DAB2IP (Hsa)
- asp-18: marker via orthology, IEA based on REN (Hsa)
- paf-1: marker via orthology, IEA based on PLA2G7 (Hsa)
- chil-2: marker via orthology, IEA based on CHI3L1 (Hsa)
- C15C8.4: implicated via orthology, IEA based on LRPAP1 (Hsa)
- cyp-33C6: implicated via orthology, IEA based on CYP2R1 (Hsa); IEA based on CYP2J2 (Hsa)
- tag-290: marker via orthology, IEA based on TFPI (Hsa), Tfpi (Rno) | implicated via orthology, IEA based on TFPI (Hsa)
- tnt-3: marker via orthology, IEA based on TNNT2 (Hsa)
- akt-2: marker via orthology, IEA based on AKT1 (Hsa) | implicated via orthology, IEA based on Akt1 (Rno)
- zag-1: marker via orthology, IEA based on Zeb2 (Rno)
- osm-9: implicated via orthology, IEA based on Trpv1 (Rno)
- twk-26: marker via orthology, IEA based on Kcnk2 (Rno)
- daf-1: marker via orthology, IEA based on Tgfbr1 (Rno)
- pgp-3: implicated via orthology, IEA based on ABCB1 (Hsa)
- myo-1: marker via orthology, IEA based on Myh7 (Rno)
- cyp-33C1: implicated via orthology, IEA based on CYP2J2 (Hsa); IEA based on CYP2R1 (Hsa)
- sod-1 (Superoxide dismutase): implicated via orthology, IEA based on SOD1 (Hsa)
- sma-6: marker via orthology, IEA based on Tgfbr1 (Rno)
- Y82E9BR.3: marker via orthology, IEA based on ATP5MC2 (Hsa)
- pgp-14: implicated via orthology, IEA based on ABCB1 (Hsa)
- mthf-1: implicated via orthology, IEA based on MTHFR (Hsa)
- rad-50: implicated via orthology, IEA based on Rad50 (Rno)
- clec-150: marker via orthology, IEA based on Reg1a (Rno)
- add-1: implicated via orthology, IEA based on ADD1 (Hsa)
- rsp-3: implicated via orthology, IEA based on Srsf1 (Rno)
- trx-4: marker via orthology, IEA based on TXN (Hsa)
- rsks-1: marker via orthology, IEA based on Rps6kb1 (Rno)
- pas-1: implicated via orthology, IEA based on PSMA6 (Hsa)
- lbp-8: marker via orthology, IEA based on FABP3 (Hsa)
- asp-7: marker via orthology, IEA based on REN (Hsa)
- nep-6: marker via orthology, IEA based on ECE1 (Hsa)
- ntr-2: implicated via orthology, IEA based on Avpr1a (Rno)
- cpr-2: marker via orthology, IEA based on Ctsb (Rno)
- chil-24: marker via orthology, IEA based on CHI3L1 (Hsa)
- cey-4: marker via orthology, IEA based on Ybx1 (Rno)
- tbx-7: implicated via orthology, IEA based on Tbx5 (Rno)
- hog-1: implicated via orthology, IEA based on Shh (Rno)
- cyp-33C2: implicated via orthology, IEA based on CYP2R1 (Hsa); IEA based on CYP2J2 (Hsa)
- scav-3: implicated via orthology, IEA based on Cd36 (Rno)
- gpx-3: marker via orthology, IEA based on GPX1 (Hsa)
- eat-3 (Dynamin-like GTPase OPA1, mitochondrial): marker via orthology, IEA based on Opa1 (Rno)
- cyp-36A1 (putative cytochrome P450 CYP36A1): implicated via orthology, IEA based on CYP2R1 (Hsa); IEA based on CYP2J2 (Hsa)
- twk-33: marker via orthology, IEA based on Kcnk2 (Rno)
- cat-4: marker via orthology, IEA based on Gch1 (Rno)
- wrt-4: implicated via orthology, IEA based on Shh (Rno)
- mif-1: marker via orthology, IEA based on MIF (Hsa), Mif (Rno)
- let-23: marker via orthology, IEA based on Erbb2 (Rno), Erbb4 (Rno)
- grd-1 (Ground-like domain-containing protein): implicated via orthology, IEA based on Shh (Rno)
- cyp-33D3: implicated via orthology, IEA based on CYP2J2 (Hsa); IEA based on CYP2R1 (Hsa)
- nsy-1: implicated via orthology, IEA based on Map3k5 (Rno)
- dct-1: marker via orthology, IEA based on Bnip3 (Rno)
- nhr-114: implicated via orthology, IEA based on NR1H3 (Hsa)
- octr-1: implicated via orthology, IEA based on ADRA2B (Hsa)
- mpk-1: implicated via orthology, IEA based on Mapk1 (Rno)
- phac-1: implicated via orthology, IEA based on PHACTR1 (Hsa) | marker via orthology, IEA based on PHACTR1 (Hsa), Phactr1 (Rno)
- R04A9.7: marker via orthology, IEA based on Rps6kb1 (Rno)
- myo-3: marker via orthology, IEA based on Myh6 (Rno), Myh7 (Rno)
- twk-45: marker via orthology, IEA based on Kcnk2 (Rno)
- cyp-33C7: implicated via orthology, IEA based on CYP2J2 (Hsa); IEA based on CYP2R1 (Hsa)
- npr-24: implicated via orthology, IEA based on Oprd1 (Rno), Oprk1 (Rno)
- nep-3: marker via orthology, IEA based on ECE1 (Hsa)
- elt-1: implicated via orthology, IEA based on Gata4 (Rno)
- cyp-35A5 (CYtochrome P450 family): implicated via orthology, IEA based on CYP2R1 (Hsa); IEA based on CYP2J2 (Hsa)
- sma-4: marker via orthology, IEA based on Smad4 (Rno)
- irk-2 (Inward rectifier potassium channel irk-1): implicated via orthology, IEA based on Kcnj2 (Rno)
- pgp-4: implicated via orthology, IEA based on ABCB1 (Hsa)
- gclm-1: implicated via orthology, IEA based on GCLM (Hsa)
- cyp-34A6 (CYtochrome P450 family): implicated via orthology, IEA based on CYP2R1 (Hsa); IEA based on CYP2J2 (Hsa)
- ntr-1: implicated via orthology, IEA based on Avpr1a (Rno)
- asp-16: marker via orthology, IEA based on REN (Hsa)
- mbk-1: marker via orthology, IEA based on Dyrk1a (Rno)
- asp-5: marker via orthology, IEA based on REN (Hsa)
- cyp-34A10: implicated via orthology, IEA based on CYP2R1 (Hsa); IEA based on CYP2J2 (Hsa)
- ctl-3 (Catalase): marker via orthology, IEA based on Cat (Rno)
- scav-1: implicated via orthology, IEA based on Cd36 (Rno)
- F53E2.2: implicated via orthology, IEA based on Cfl1 (Rno)
- F26E4.7: marker via orthology, IEA based on Postn (Rno)
- C32F10.8: marker via orthology, IEA based on Gpt (Rno)
- cts-1: implicated via orthology, IEA based on Cs (Rno)
- cyp-35A1: implicated via orthology, IEA based on CYP2R1 (Hsa); IEA based on CYP2J2 (Hsa)
- cpr-9: marker via orthology, IEA based on Ctsb (Rno)
- sma-2: marker via orthology, IEA based on Smad2 (Rno)
- paf-2: marker via orthology, IEA based on PLA2G7 (Hsa)
- let-756: implicated via orthology, IEA based on FGF1 (Hsa)
- myo-5: marker via orthology, IEA based on Myh6 (Rno), Myh7 (Rno)
- srp-8: implicated via orthology, IEA based on AGT (Hsa), SERPINE1 (Hsa); IEA based on AGT (Hsa), Agt (Rno)
- grd-11: implicated via orthology, IEA based on Shh (Rno)
- hmg-1.2: implicated via orthology, IEA based on Hmgb1 (Rno)
- trx-1: marker via orthology, IEA based on TXN (Hsa)
- nep-1: marker via orthology, IEA based on ECE1 (Hsa)
- cyp-34A5: implicated via orthology, IEA based on CYP2J2 (Hsa); IEA based on CYP2R1 (Hsa)
- chil-11: marker via orthology, IEA based on CHI3L1 (Hsa)
- cyp-35D1: implicated via orthology, IEA based on CYP2J2 (Hsa); IEA based on CYP2R1 (Hsa)
- fis-1: marker via orthology, IEA based on Fis1 (Rno)
- lbp-5: marker via orthology, IEA based on FABP3 (Hsa)
- lbp-6 (Fatty acid-binding protein homolog 6): marker via orthology, IEA based on FABP3 (Hsa)
- F32H5.1: marker via orthology, IEA based on Ctsb (Rno)
- cpr-8: marker via orthology, IEA based on Ctsb (Rno)
- F54C8.1: marker via orthology, IEA based on Hadh (Rno)
- lrp-2: implicated via orthology, IEA based on LRP1 (Hsa)
- poml-4: implicated via orthology, IEA based on PON1 (Hsa)
- nep-23: marker via orthology, IEA based on ECE1 (Hsa)
- ina-1: marker via orthology, IEA based on Itga3 (Rno)
- cav-1: marker via orthology, IEA based on Cav3 (Rno)
- K03B8.6: implicated via orthology, IEA based on MMP9 (Hsa); IEA based on Mmp9 (Rno) | marker via orthology, IEA based on MMP9 (Hsa), Mmp9 (Rno)
- ver-4: marker via orthology, IEA based on Flt1 (Rno) | implicated via orthology, IEA based on KDR (Hsa), Kdr (Rno)
- utx-1: marker via orthology, IEA based on Kdm6a (Rno)
- lgg-2: marker via orthology, IEA based on Map1lc3a (Rno)
- gsnl-1: marker via orthology, IEA based on GSN (Hsa); IEA based on Gsn (Rno)
- let-363: implicated via orthology, IEA based on Mtor (Rno)
- chil-13: marker via orthology, IEA based on CHI3L1 (Hsa)
- sod-3: implicated via orthology, IEA based on Sod2 (Rno) | marker via orthology, IEA based on SOD2 (Hsa), Sod2 (Rno)
- wrt-7: implicated via orthology, IEA based on Shh (Rno)
- unc-43: marker via orthology, IEA based on Camk2d (Rno)
- asp-17: marker via orthology, IEA based on REN (Hsa)
- cht-1: marker via orthology, IEA based on CHI3L1 (Hsa)
- unc-68: implicated via orthology, IEA based on Ryr1 (Rno)
- asp-4: marker via orthology, IEA based on REN (Hsa)
- ost-1: marker via orthology, IEA based on Sparc (Rno)
- lit-1: marker via orthology, IEA based on Nlk (Rno)
- acs-22: marker via orthology, IEA based on Slc27a1 (Rno)
- scav-5: implicated via orthology, IEA based on Cd36 (Rno)
- asp-1: marker via orthology, IEA based on REN (Hsa)
- sknr-1: implicated via orthology, IEA based on Nfe2l2 (Rno)
- gcs-1: implicated via orthology, IEA based on GCLC (Hsa)
- dgn-1: implicated via orthology, IEA based on Dag1 (Rno)
- ver-1: implicated via orthology, IEA based on KDR (Hsa), Kdr (Rno) | marker via orthology, IEA based on Flt1 (Rno)
- add-2: implicated via orthology, IEA based on ADD1 (Hsa)
- ensh-1: marker via orthology, IEA based on Angpt1 (Rno), Angpt2 (Rno)
- lec-6: implicated via orthology, IEA based on LGALS2 (Hsa)
- tnt-4: marker via orthology, IEA based on TNNT2 (Hsa)
- cyp-33C5: implicated via orthology, IEA based on CYP2R1 (Hsa); IEA based on CYP2J2 (Hsa)
- cpr-5 (Cathepsin B-like cysteine proteinase 5): marker via orthology, IEA based on Ctsb (Rno)
- nhr-2: implicated via orthology, IEA based on PPARA (Hsa)
- unc-22: marker via orthology, IEA based on Ttn (Rno)
- npp-9: marker via orthology, IEA based on Ranbp1 (Rno)
- mlt-11: implicated via orthology, IEA based on TFPI (Hsa) | marker via orthology, IEA based on TFPI (Hsa), Tfpi (Rno)
- zmp-6: marker via orthology, IEA based on Mmp1 (Rno) | implicated via orthology, IEA based on MMP3 (Hsa), Mmp1 (Rno), Mmp13 (Rno)
- cyp-35A4 (CYtochrome P450 family): implicated via orthology, IEA based on CYP2J2 (Hsa); IEA based on CYP2R1 (Hsa)
- hsp-60: marker via orthology, IEA based on Hspd1 (Rno)
- twk-21: marker via orthology, IEA based on Kcnk2 (Rno)
- jnk-1: marker via orthology, IEA based on Mapk8 (Rno)
- nhr-23: marker via orthology, IEA based on RORA (Hsa)
- kin-3: marker via orthology, IEA based on Csnk2a1 (Rno)
- cat-2 (Biopterin-dependent aromatic amino acid hydroxylase family profile domain-containing protein;Tyrosine 3-monooxygenase): implicated via orthology, IEA based on TH (Hsa)
- acn-1: implicated via orthology, IEA based on ACE (Hsa); IEA based on Ace (Rno), Ace2 (Rno)
- cki-2: implicated via orthology, IEA based on Cdkn1b (Rno)
- gsr-1: marker via orthology, IEA based on Gsr (Rno)
- Y38H6C.8: marker via orthology, IEA based on Reg1a (Rno)
- cyp-35A3: implicated via orthology, IEA based on CYP2J2 (Hsa); IEA based on CYP2R1 (Hsa)
- scav-4: implicated via orthology, IEA based on Cd36 (Rno)
- cyp-23A1: implicated via orthology, IEA based on CYP2J2 (Hsa); IEA based on CYP2R1 (Hsa)
- lbp-7: marker via orthology, IEA based on FABP3 (Hsa)
- cyp-34A8: implicated via orthology, IEA based on CYP2J2 (Hsa); IEA based on CYP2R1 (Hsa)
- dsh-2: marker via orthology, IEA based on Dvl1 (Rno)
- mdh-2: implicated via orthology, IEA based on Mdh2 (Rno)
- pgp-2: implicated via orthology, IEA based on ABCB1 (Hsa)
- cey-2: marker via orthology, IEA based on Ybx1 (Rno)
- acs-20: marker via orthology, IEA based on Slc27a1 (Rno), Slc27a6 (Rno)
- skn-1: implicated via orthology, IEA based on Nfe2l2 (Rno)
- mom-5: marker via orthology, IEA based on Fzd2 (Rno)
- bec-1: marker via orthology, IEA based on Becn1 (Rno)
- grd-2: implicated via orthology, IEA based on Shh (Rno)
- hif-1: implicated via orthology, IEA based on HIF1A (Hsa) | marker via orthology, IEA based on Epas1 (Rno), Hif1a (Rno); IEA based on Hif1a (Rno)
- twk-34: marker via orthology, IEA based on Kcnk2 (Rno)
- cey-1: marker via orthology, IEA based on Ybx1 (Rno)
- cyp-33C11: implicated via orthology, IEA based on CYP2R1 (Hsa); IEA based on CYP2J2 (Hsa)
- pgp-6: implicated via orthology, IEA based on ABCB1 (Hsa)
- clec-83: marker via orthology, IEA based on Reg1a (Rno)
- cki-1: implicated via orthology, IEA based on Cdkn1b (Rno)
- srp-7: implicated via orthology, IEA based on AGT (Hsa), Agt (Rno); IEA based on AGT (Hsa)
- tnt-2: marker via orthology, IEA based on TNNT2 (Hsa)
- cpr-6: marker via orthology, IEA based on Ctsb (Rno)
- ocr-4: implicated via orthology, IEA based on Trpv1 (Rno)
- F38B2.4: marker via orthology, IEA based on Ak1 (Rno)
- cyp-35B3: implicated via orthology, IEA based on CYP2R1 (Hsa); IEA based on CYP2J2 (Hsa)
- ced-9: implicated via orthology, IEA based on Bcl2l1 (Rno)
- chil-8: marker via orthology, IEA based on CHI3L1 (Hsa)
- dgn-2: implicated via orthology, IEA based on Dag1 (Rno)
- kcnl-3: implicated via orthology, IEA based on KCNN4 (Hsa)
- vab-1: marker via orthology, IEA based on Ephb1 (Rno)
- lec-3: implicated via orthology, IEA based on LGALS2 (Hsa)
- pgp-5: implicated via orthology, IEA based on ABCB1 (Hsa)
- zmp-3: implicated via orthology, IEA based on Mmp9 (Rno)
- mec-6: implicated via orthology, IEA based on PON1 (Hsa)
- lev-9: implicated via orthology, IEA based on APOH (Hsa)
- cyp-33E2: implicated via orthology, IEA based on CYP2J2 (Hsa); IEA based on CYP2R1 (Hsa)
- pgp-12: implicated via orthology, IEA based on ABCB1 (Hsa)
- asp-3: marker via orthology, IEA based on REN (Hsa)
- cyp-33C9: implicated via orthology, IEA based on CYP2R1 (Hsa); IEA based on CYP2J2 (Hsa)
- cyp-33B1: implicated via orthology, IEA based on CYP2J2 (Hsa); IEA based on CYP2R1 (Hsa)
- cpr-4: marker via orthology, IEA based on Ctsb (Rno)
- cpr-3: marker via orthology, IEA based on Ctsb (Rno)
- mec-1: marker via orthology, IEA based on Tfpi (Rno)
- cyp-34A1: implicated via orthology, IEA based on CYP2J2 (Hsa); IEA based on CYP2R1 (Hsa)
- nep-13: marker via orthology, IEA based on ECE1 (Hsa)
- wrn-1 (ATP-dependent helicase wrn-1): implicated via orthology, IEA based on WRN (Hsa)
- poml-3: implicated via orthology, IEA based on PON1 (Hsa)
- cyp-33C3: implicated via orthology, IEA based on CYP2J2 (Hsa); IEA based on CYP2R1 (Hsa)
- ver-3: implicated via orthology, IEA based on KDR (Hsa), Kdr (Rno) | marker via orthology, IEA based on Flt1 (Rno)
- ctl-2: marker via orthology, IEA based on Cat (Rno)
- cyp-35A2 (CYtochrome P450 family): implicated via orthology, IEA based on CYP2J2 (Hsa); IEA based on CYP2R1 (Hsa)
- ced-3: marker via orthology, IEA based on Casp3 (Rno)
- scav-6: implicated via orthology, IEA based on Cd36 (Rno)
- exo-3: implicated via orthology, IEA based on APEX1 (Hsa)
- cyp-34A9: implicated via orthology, IEA based on CYP2R1 (Hsa); IEA based on CYP2J2 (Hsa)
- kcnl-1: implicated via orthology, IEA based on KCNN4 (Hsa)
- bir-2: marker via orthology, IEA based on Birc5 (Rno)
- jmjd-3.2 (JmjC domain-containing protein): marker via orthology, IEA based on Kdm6a (Rno)
- dkf-1: marker via orthology, IEA based on Prkd1 (Rno)
- fis-2: marker via orthology, IEA based on Fis1 (Rno)
- chil-18: marker via orthology, IEA based on CHI3L1 (Hsa)
- sdn-1: marker via orthology, IEA based on SDC4 (Hsa), Sdc1 (Rno)
- C54D10.10: marker via orthology, IEA based on Tfpi (Rno)
- chil-15: marker via orthology, IEA based on CHI3L1 (Hsa)
- gsk-3: implicated via orthology, IEA based on Gsk3b (Rno)
- unc-54: marker via orthology, IEA based on Myh6 (Rno), Myh7 (Rno)
- sod-5: implicated via orthology, IEA based on SOD1 (Hsa)
- lec-1: implicated via orthology, IEA based on LGALS2 (Hsa)
- kin-10: marker via orthology, IEA based on Csnk2b (Rno)
- chil-17: marker via orthology, IEA based on CHI3L1 (Hsa)
- cyp-33E1: implicated via orthology, IEA based on CYP2R1 (Hsa); IEA based on CYP2J2 (Hsa)
- mup-2: marker via orthology, IEA based on TNNT2 (Hsa)
- pgp-7 (P-GlycoProtein related): implicated via orthology, IEA based on ABCB1 (Hsa)
- cyp-33A1: implicated via orthology, IEA based on CYP2R1 (Hsa); IEA based on CYP2J2 (Hsa)
- nep-8: marker via orthology, IEA based on ECE1 (Hsa)
- F58F12.1: marker via orthology, IEA based on Atp5f1d (Rno)
- egl-3: implicated via orthology, IEA based on PCSK2 (Hsa)
- kcnl-4: implicated via orthology, IEA based on KCNN4 (Hsa)
- pgp-9: implicated via orthology, IEA based on ABCB1 (Hsa)
- fzo-1: marker via orthology, IEA based on Mfn2 (Rno)

Further genes annotated to more specific terms (18):
C33A11.2, daf-18, elt-2, elt-4, gldi-4, gpx-4, gpx-5, mls-1, ndub-5, plc-3, rga-8, rho-1, sdhb-1, sqst-1, sqst-2, sqst-3, sqst-4, stg-1
